Organism: Gallus gallus
Source: Gene Ontology annotations
Aspect: biological process
Evidence codes: IEA electronic annotation

Genes annotated directly (2):
- ADAMTS12 (ADAM metallopeptidase with thrombospondin type 1 motif 12): involved in, IEA
- ATP2B4 (ATPase plasma membrane Ca2+ transporting 4): involved in, IEA

Further genes annotated to more specific terms (4):
DAB2IP, SPRY2, SEMA6A, NR2F2

GO term: negative regulation of cellular response to vascular endothelial growth factor stimulus
Any process that stops, prevents or reduces the frequency, rate or extent of cellular response to vascular endothelial growth factor stimulus.
Identifier: GO:1902548
Synonyms: down regulation of cellular response to vascular endothelial growth factor; down regulation of cellular response to vascular endothelial growth factor stimulus; down regulation of cellular response to VEGF; down-regulation of cellular response to vascular endothelial growth factor; down-regulation of cellular response to vascular endothelial growth factor stimulus; down-regulation of cellular response to VEGF
Parent terms: is a negative regulation of cellular response to growth factor stimulus; is a regulation of cellular response to vascular endothelial growth factor stimulus
Regulates: negatively regulates cellular response to vascular endothelial growth factor stimulus
Child terms with annotated genes: negative regulation of vascular endothelial growth factor signaling pathway (4)
